# BL1799 (BCL11B)

Organism: Homo sapiens
Source: Harmonizome dataset NURSA Protein Complexes
Set type: protein complex
Association: protein-protein complex associations by identification of protein in complex recovered using IP-MS
Measurement: protein complex by immuno-precipitation followed by mass spectrometry

Genes (308):
SMC4, RPL18, YRDC, HSP90B1, DRG1, RUVBL2, CAND1, PEBP1, CCT4, HNRNPAB, PKP3, TUBB, TUBAL3, CCT5, ACTL6A, BPTF, TOP2B, DDX3Y, KHSRP, SEPTIN9, XRCC6, IQGAP1, HSP90AA1, TRIM21, TUBA3E,
CCT3, HCFC1, RPS8, TUBB6, NUCLEOLIN, CLIC1, CSTA, HSPA4, PLIN3, TMPO, HMGB1, ANXA1, ACTR2, RBBP7, PRKDC, HSPA5, HLTF, MARS1, HNRNPH3, DDX3X, SCAF8, PCBP1, CLTC, YWHAB, RPL19,
EEF1A2, UBA1, TGM3, EIF3F, POP1, MAGED2, TPX2, SORBS2, TPI1, SF3A1, SMARCB1, TUBB2A, ORC6, NELFA, YWHAQ, EFTUD2, DDX46, ANLN, DNM2, RPL13A, HSPD1, HNRNPD, BCL7C, EEF1A1, MAD1L1,
HNRNPC, EIF4A3, KPNB1, CNOT9, CCAR2, TAF15, CCT8, PUM1, GATAD2B, RIF1, PDS5A, LDHA, GAPDH, PBRM1, RAN, NDRG1, ELAVL1, BACC1, KIFC1, ARCN1, PLEKHA4, POLDIP3, TCOF1, CLASP2, RACGAP1,
AARS1, HSPA8, RANGAP1, PRKRIP1, SMARCA1, BAG2, TRIM28, MTHFD1, ERP29, HSPA1L, PUF60, GMPS, SNRNP200, TOP2A, CDC42EP4, YWHAZ, RPA1, ACTN4, GTF3C1, ARFGAP3, SAR1A, DCD, ARG1, FASN, RPL14,
C4B, PNN, EEF1G, RPS27A, RAVER1, TUBA1B, MSH2, HSPA1B, DIAPH1, RPS4Y1, DDX17, SF3B1, PKM, RPL11, NACA, RPL7A, RPRD2, XPO1, ARHGEF12, SMARCD1, PDIA6, EIF4G1, TAF10, SIN3A, RFC2,
PRDX2, SFPQ, H1-1, EPRS1, MAP7, FUBP1, DMAP1, RPS4X, HNRNPA1, GARS1, PABPC1, ACTN3, MED14, LMNA, NUP153, GTF3C5, LDHB, PRDX6, DIAPH3, HDAC1, HNRNPH2, PGK1, PDXDC1, NUMA1, TAGLN2,
ATP8A2, TKT, EIF3K, YWHAE, PUM3, HNRNPA2B1, HNRNPK, VCP, ANK1, RFC4, CFAP20, TUBA1C, RAD50, EXOSC6, ABCA3, TAF6, PCBP2, GTF3C3, DDX5, DHX9, TNPO2, RRM2, CNOT1, DSG1, VIM,
CACYBP, FEN1, GTF3C4, CCT7, PTBP1, S100A9, GATAD2A, CCT6A, RPL13, SEPTIN2, RFC3, ALDOA, MSN, ENO1, TNIP1, EEF1D, POLD1, DDX39A, SRP68, PRPF19, RBM39, SEPTIN7, POLR1G, HRNR, HNRNPU,
HSPA6, YWHAG, CTTN, MTA2, TARDBP, FTH1, SMARCC2, GTF2I, TRIP13, RBMXL1, RCN1, MRGBP, EIF6, MBD3, PSMD14, MYH9, TPR, PRDX1, MTA1, CLASP1, NUDC, SMARCA4, ACTC1, RPL10, ILF3,
HNRNPM, RAB33B, KHDRBS1, JUP, ANKRD62, SFN, RBM14, KDM1A, CCT2, RPL7, RPS6, HDLBP, KIF23, PRKCSH, RFX5, ANXA2, NISCH, PDIA4, EIF2S1, PSMA5, DSP, HSPA2, PRPF6, HSPA9, RUVBL1,
SLTM, HNRNPLL, TUBB4B, GCN1, SMC3, LARS1, HSPB1, EEF2, HSP90AB1, PSME3, KIF20A, API5, SET, CKAP5, PFKP, EIF4A2, RPLP0, RPL8, USO1, SCAND3, S100A7, CNOT12, WRNIP1, TANC1, GOT2,
U2AF1, DDX52, BZW1, PARP1, ACTB, FLYWCH2, MATR3, ARHGEF2
